microRNA set: RAB40B
Species: Homo sapiens
Database: miEAA, NPInter mature

microRNAs (23):
hsa-miR-1245a, hsa-miR-141-3p, hsa-miR-9-3p, hsa-miR-3074-3p, hsa-miR-1236-3p, hsa-miR-1256, hsa-miR-889-3p, hsa-miR-96-3p, hsa-miR-34b-3p, hsa-miR-2116-3p, hsa-miR-1271-5p, hsa-miR-708-3p, hsa-miR-124-3p, hsa-miR-595, hsa-miR-483-3p, hsa-miR-4276, hsa-miR-22-3p, hsa-miR-323b-3p, hsa-miR-592, hsa-miR-182-3p, hsa-miR-33b-3p, hsa-miR-202-3p, hsa-miR-644a
